Organism: Homo sapiens
Source: Probes & Drugs

Targets (9):
- AR (androgen receptor): binding agent; biochemical pActivity 8.04
- PGR (progesterone receptor): agonist, modulator; biochemical pActivity 8.52; cellular pActivity 9.0; drug target
- SRD5A1 (steroid 5 alpha-reductase 1): inhibitor
- GABRA1 (gamma-aminobutyric acid type A receptor subunit alpha1): biochemical pActivity 5.46
- ESR1 (estrogen receptor 1): other; biochemical pActivity 5.06
- SLC6A4 (solute carrier family 6 member 4): biochemical pActivity 4.88
- NR3C1 (nuclear receptor subfamily 3 group C member 1): binding agent
- ABCB11 (ATP binding cassette subfamily B member 11): biochemical pActivity 4.03
- SHBG (sex hormone binding globulin): binding agent, inhibitor

Compound: LEVONORGESTREL
